Phenotype: abnormal membrane organization during mating
Species: Schizosaccharomyces pombe
Database: PomBase single-locus phenotype annotations
Description: A cellular process phenotype in which cellular membrane organization is abnormal during mating.
Identifier: FYPO:0004525
Synonyms: abnormal cellular membrane organization during mating; abnormal membrane organisation during mating; abnormal membrane organization during conjugation; abnormal membrane organization during conjugation with cellular fusion
Parent terms: is a abnormal membrane organization

Genes whose perturbation gives this phenotype (1):
- prm1 (conjugation protein Prm1): prm1delta (deletion, microscopy) PMID:24514900
